# rno04910 Insulin signaling pathway

Organism: Rattus norvegicus
Source: miEAA, miRWalk Pathways mature

microRNAs (6):
rno-miR-1-3p rno-miR-384-5p rno-miR-133a-3p rno-miR-290 rno-miR-133b-3p rno-miR-144-3p
